# Unchar-9 iModulon

Organism: Pseudomonas syringae pv. tomato DC3000
Source: iModulonDB, dataset modulome
Method: independent component analysis of an RNA expression compendium
Expression variance explained: 1.64%

Member genes:
- PSPTO_1824: DUF2790 domain-containing protein [Function unknown]
- moaA (PSPTO_2516): GTP 3',8-cyclase MoaA [Coenzyme transport and metabolism]
- PSPTO_RS14105: DUF1534 domain-containing protein
- PSPTO_2729: DUF934 domain-containing protein [Function unknown]
- cysI (PSPTO_2730): nitrite/sulfite reductase [Energy production and conversion]
- PSPTO_3237: methyl-accepting chemotaxis protein [Cell motility]
- xdhA (PSPTO_3660): xanthine dehydrogenase small subunit [Energy production and conversion]
- xdhB (PSPTO_3661): xanthine dehydrogenase molybdopterin binding subunit [Energy production and conversion]
- xdhC (PSPTO_3662): xanthine dehydrogenase accessory protein XdhC [Post-translational modification, protein turnover,and chaperones]
- fnr-1 (PSPTO_4024): ferredoxin--NADP reductase [Energy production and conversion]
- fdhD (PSPTO_5406): formate dehydrogenase accessory sulfurtransferase FdhD [Energy production and conversion]
- PSPTO_5407: FdhF/YdeP family oxidoreductase [Energy production and conversion]

Regulator: PSPTO_3698
Function: molybdenum cofactor-associated genes: moaA, fdhD, oxidoreductase (molydopterin binding protein); xanyhine dehydrogenase subunits (xdhAB) and xanthine dehydrogenase accessory protein (xdhC)
Category: Uncharacterized
Overlap with the known regulon: precision 25%, recall 75%
